# Idiopathic fibrosing alveolitis

Organism: Homo sapiens
Source: Enrichr library PheWeb 2019
Set type: genes mapped to variants associated with a trait
Resource: http://pheweb.sph.umich.edu/

Genes (19):
ADGRL3, ANKRD50, ATP2C2, CHL1, DMAC1, ERMP1, FAM47A, FBXO33, KLHL29, MUC5B, MYBBP1A, PDGFRA, PRDM13, RNF144A, SDK1, SPATA6L, STPG1, ZNF462, ZNF697
